# thrombotic thrombocytopenic purpura

Organism: Xenopus laevis
Source: Alliance of Genome Resources disease annotations
Evidence codes: IEA electronic annotation

An acquired, congenital, or familial disorder caused by PLATELET AGGREGATION with THROMBOSIS in terminal arterioles and capillaries. Clinical features include THROMBOCYTOPENIA; HEMOLYTIC ANEMIA; AZOTEMIA; FEVER; and thrombotic microangiopathy. The classical form also includes neurological symptoms and end-organ damage, such as RENAL FAILURE.

Associated genes (6):
- adamts13.L (ADAM metallopeptidase with thrombospondin type 1 motif 13 L homeolog): implicated via orthology, IEA based on ADAMTS13 (Hsa)
- cd36.L (CD36 molecule (CD36 blood group) L homeolog): marker via orthology, IEA based on CD36 (Hsa)
- cd36.S (CD36 molecule (CD36 blood group) S homeolog): marker via orthology, IEA based on CD36 (Hsa)
- proc.L (protein C, inactivator of coagulation factors Va and VIIIa L homeolog): marker via orthology, IEA based on PROC (Hsa)
- proc.S (protein C, inactivator of coagulation factors Va and VIIIa S homeolog): marker via orthology, IEA based on PROC (Hsa)
- vwf.L (von Willebrand factor L homeolog): implicated via orthology, IEA based on VWF (Hsa)

Identifier: DOID:10772
Synonyms: congenital microangiopathic hemolytic anemia; congenital thrombotic thrombocytopenic purpura; deficiency of Upshaw factor; familial thrombotic microangiopathy; Familial Thrombotic Thrombocytopenia Purpura; Familial Thrombotic Thrombocytopenic Purpura
Parent terms: is a thrombophilia; is a Thrombocytopenic Purpura
